Organism: Mus musculus (genes given as human orthologs)
Source: Harmonizome dataset MPO Gene-Phenotype Associations
Set type: phenotype
Association: gene-phenotype associations from phenotyping studies of knockout mice
Measurement: association by various assays depending on phenotype

Genes (178):
THRA, IL25, NR5A2, TBX21, TCF7L2, APC, CLOCK, GCNT3, IL6ST, IL10RA, FFAR2, SLC22A4, SLC5A1, TFF3, MIR155, TSLP, MUC2, MBTPS1, FADS1, CTNNB1, TP53, AHR, TNFAIP3, CDH1, EBI3,
LTBP4, MYC, LTB, TLR4, APOA4, ADAM17, SPDEF, IL18, IL17A, TLR5, RAG2, GNAI2, PGLYRP1, MAN2C1, IL2, HPRT1, NLRP3, TGFB1, TLR2, PYCARD, IL22RA2, EFS, AQP3, IL17F, NOS2,
GPR15, NFIL3, NLRP12, ERN2, ITGB7, IL23A, TKTL1, ITGB4, DCC, CALCRL, FFAR3, TIE1, TIPE2, FERMT1, ENTPD7, B3GNT6, KCNE3, RELB, CCR2, IL4, IL17RE, WAS, FPR2, RC3H1, ATG16L1,
MST1, CRLF2, TERC, FOXP3, IL22, IER3, NPR2, F2R, SAV1, RASGRP4, ZNF148, NOD2, LEPR, CCL3L3, MAD2L2, PGLYRP4, TICAM1, CFTR, SLC6A19, PIK3CD, EPCAM, LGALS3, CBFA2T2, PGLYRP2, ABCC4,
TLR9, TMPO, TGFB2, VIPR1, TRPV5, PDPN, IL10, IL2RA, CLEC1B, PIGR, SLC34A2, MAP3K8, BTK, REG3G, GIMAP1-GIMAP5, MMP9, MEP1A, YIPF6, ZIC2, ICAM1, MMP7, LIG4, RAG1, TERT, RIGI,
IL33, ANXA1, NFKB1, CCR5, NFKBID, RUNX3, INPP5D, CEBPE, PIP, NLRP6, GFUS, TGFB3, IL2RG, RORC, PLG, IL13, CCL13, PRKDC, SMAD3, VDR, EREG, RETNLB, SOCS1, GLP2R, PTGS1,
WWTR1, JAK3, TIGAR, SMTN, RASA1, PGLYRP3, CCR1, CLDN15, HGFAC, IL6, ESR2, MYD88, AGR2, SIRT6, TNFRSF14, TP53INP1, NRIP1, NFE2L2, DMBT1, SIGIRR, PTGS2, IL10RB, SLC4A4, GUCA2A, PLVAP,
CYLD, TNF, BCR

Set: abnormal intestine physiology
any functional anomaly of the digestive tube passing from the stomach to the anus (Mammalian Phenotype Ontology, MP_0010155)
Link: http://www.informatics.jax.org/searches/Phat.cgi?id=MP:0010155
